Cyprinus carpio: curated Gene Ontology annotations
Source: UniProt-GOA
Evidence codes: EXP inferred from experiment; IDA direct assay; IMP mutant phenotype; ISS sequence or structural similarity; TAS traceable author statement

9+2 motile cilium (cellular component, GO:0097729)
- rsph1 (Radial spoke head 1 homolog): located in, ISS

T-tubule (cellular component, GO:0030315)
- P22316 (Dihydropyridine-sensitive L-type skeletal muscle calcium channel subunit alpha-1): located in, ISS

actin cytoskeleton (cellular component, GO:0015629)
- actb (Actin, cytoplasmic 1): located in, ISS

axon (cellular component, GO:0030424)
- vim (Vimentin): located in, ISS

cytoplasm (cellular component, GO:0005737)
- apoA1 (Apolipoprotein A-I): part of, IDA PMID:25251775
- Q9I959 (mitogen-activated protein kinase kinase): located in, IDA PMID:10880959
- ak1 (Adenylate kinase isoenzyme 1): located in, ISS
- mapk14b (Mitogen-activated protein kinase 14B): located in, ISS
- G3LU45 (Heat shock cognate 71 kDa protein): located in, ISS (part of liver)
- kras (GTPase KRas): located in, ISS
- rpl15 (Large ribosomal subunit protein eL15): located in, ISS
- P84477 (Myofibril-bound serine protease): located in, EXP PMID:9159882
- vim: located in, ISS
- rpl41 (Small ribosomal subunit protein eS32): located in, ISS
- mapk14a (Mitogen-activated protein kinase 14A): located in, ISS

cytoplasmic side of plasma membrane (cellular component, GO:0009898)
- kras: located in, ISS

cytoskeleton (cellular component, GO:0005856)
- actb: located in, ISS

dense body (cellular component, GO:0097433)
- actb: located in, ISS

endoplasmic reticulum membrane (cellular component, GO:0005789)
- Q92038 (Acyl-CoA desaturase): located in, ISS

extracellular region (cellular component, GO:0005576)
- pomcb (Pro-opiomelanocortin-2): located in, ISS
- pomca (Pro-opiomelanocortin-1): located in, ISS
- tgfb1 (Transforming growth factor beta-1 proprotein): located in, ISS
- bglap (Osteocalcin): located in, EXP PMID:12517753

focal adhesion (cellular component, GO:0005925)
- actb: located in, ISS

intermediate filament (cellular component, GO:0005882)
- vim: located in, ISS

membrane (cellular component, GO:0016020)
- Galpha-t1-2 (Rod transducin alpha subunit II): located in, ISS (part of pinealocyte; part of pineal body)
- Galpha-t1-1 (Rod transducin alpha subunit I): located in, ISS (part of pinealocyte; part of pineal body)
- Q92038: located in, ISS
- rho (Rhodopsin): located in, ISS

mitochondrial inner membrane (cellular component, GO:0005743)
- mt-cyb (Cytochrome b): located in, ISS
- mt-co1 (Cytochrome c oxidase subunit 1): located in, ISS
- O13082 (Cytochrome c oxidase subunit 6A, mitochondrial): located in, ISS
- ucp2 (Dicarboxylate carrier UCP2): located in, ISS
- ATP5F1B (ATP synthase F(1) complex catalytic subunit beta, mitochondrial): located in, ISS
- mt-co2 (Cytochrome c oxidase subunit 2): located in, ISS
- mt-co3 (Cytochrome c oxidase subunit 3): located in, ISS

mitochondrion (cellular component, GO:0005739)
- ATP5F1B: located in, ISS

nuclear matrix (cellular component, GO:0016363)
- vim: located in, ISS

nucleus (cellular component, GO:0005634)
- actb: located in, ISS
- mapk14b: located in, ISS
- G3LU45: located in, ISS (part of liver)
- mapk14a: located in, ISS

photoreceptor disc membrane (cellular component, GO:0097381)
- rho: located in, ISS

plasma membrane (cellular component, GO:0005886)
- actb: located in, ISS
- kras: located in, ISS
- rho: located in, ISS
- ptprc (Receptor-type tyrosine-protein phosphatase C): located in, ISS

proton-transporting ATP synthase complex (cellular component, GO:0045259)
- mt-atp6 (ATP synthase F(0) complex subunit a): part of, ISS
- ATP5F1B: part of, ISS

radial spoke head (cellular component, GO:0001535)
- rsph1: part of, ISS

respiratory chain complex I (cellular component, GO:0045271)
- MT-ND4L (NADH-ubiquinone oxidoreductase chain 4L): part of, ISS

respiratory chain complex IV (cellular component, GO:0045277)
- mt-co1: part of, ISS
- mt-co2: part of, ISS
- mt-co3: part of, ISS

sarcoplasm (cellular component, GO:0016528)
- mb (Myoglobin): located in, ISS

sperm flagellum (cellular component, GO:0036126)
- rsph1: located in, ISS

G protein-coupled opsin signaling pathway (biological process, GO:0016056)
- rho: involved in, ISS

absorption of visible light (biological process, GO:0016038)
- rho: involved in, ISS

alpha-linolenic acid metabolic process (biological process, GO:0036109)
- Fadsd6 (Cytochrome b5 heme-binding domain-containing protein): involved in, IMP (has output all-cis-octadeca-6,9,12,15-tetraenoic acid; has input alpha-linolenic acid) PMID:15465674

cell surface receptor signaling pathway via JAK-STAT (biological process, GO:0007259)
- jak1 (Tyrosine-protein kinase JAK1): involved in, ISS

cellular response to insulin stimulus (biological process, GO:0032869)
- bglap: involved in, ISS

defense response to Gram-negative bacterium (biological process, GO:0050829)
- P81925 (27 kDa antibacterial protein): involved in, TAS PMID:8797847

glucose catabolic process (biological process, GO:0006007)
- GK (Phosphotransferase): involved in, ISS

glucose homeostasis (biological process, GO:0042593)
- GK: involved in, ISS
- bglap: involved in, ISS

intracellular signal transduction (biological process, GO:0035556)
- mapk14b: involved in, ISS
- mapk14a: involved in, ISS

linoleic acid metabolic process (biological process, GO:0043651)
- Fadsd6: involved in, IMP (has output gamma-linolenic acid; has input linoleic acid) PMID:15465674

muscle contraction (biological process, GO:0006936)
- P22316: involved in, ISS

negative regulation of apoptotic process (biological process, GO:0043066)
- Q4L1M8 (Leptin): involved in, ISS

negative regulation of bone development (biological process, GO:1903011)
- bglap: involved in, ISS

negative regulation of gluconeogenesis (biological process, GO:0045721)
- GK: involved in, ISS

neuronal ion channel clustering (biological process, GO:0045161)
- P81925: involved in, TAS PMID:8797847

p38MAPK cascade (biological process, GO:0038066)
- mapk14b: involved in, ISS; involved in, IDA PMID:10880959
- mapk14a: involved in, ISS; involved in, IDA PMID:10880959

positive regulation of MAPK cascade (biological process, GO:0043410)
- Q9I959: involved in, IDA (has input UniProtKB:Q90336; has input UniProtKB:Q9I958) PMID:10880959

positive regulation of NLRP3 inflammasome complex assembly (biological process, GO:1900227)
- mapk8b (Mitogen-activated protein kinase 8B): involved in, ISS
- mapk8a (Mitogen-activated protein kinase 8A): involved in, ISS

positive regulation of androgen secretion (biological process, GO:2000836)
- cgbb (Gonadotropin subunit beta-2): involved in, ISS

positive regulation of axon extension (biological process, GO:0045773)
- vim: involved in, ISS

positive regulation of estradiol secretion (biological process, GO:2000866)
- Q4L1M8: involved in, ISS
- cgbb: involved in, ISS

positive regulation of female gonad development (biological process, GO:2000196)
- Q4L1M8: involved in, ISS

positive regulation of gene expression (biological process, GO:0010628)
- cgbb: involved in, ISS

positive regulation of glycogen biosynthetic process (biological process, GO:0045725)
- GK: involved in, ISS

positive regulation of insulin secretion (biological process, GO:0032024)
- GK: involved in, ISS

positive regulation of luteinizing hormone secretion (biological process, GO:0033686)
- Q4L1M8: involved in, ISS

positive regulation of microglia differentiation (biological process, GO:0014008)
- tgfb1: involved in, ISS

positive regulation of myoblast differentiation (biological process, GO:0045663)
- mapk14b: involved in, ISS
- mapk14a: involved in, ISS

positive regulation of myoblast fusion (biological process, GO:1901741)
- mapk14b: involved in, ISS
- mapk14a: involved in, ISS

positive regulation of myotube differentiation (biological process, GO:0010831)
- mapk14b: involved in, ISS
- mapk14a: involved in, ISS

positive regulation of progesterone secretion (biological process, GO:2000872)
- Q4L1M8: involved in, ISS

positive regulation of protein localization (biological process, GO:1903829)
- vim: involved in, ISS

protein phosphorylation (biological process, GO:0006468)
- jak1: involved in, ISS

proton motive force-driven ATP synthesis (biological process, GO:0015986)
- mt-atp6: involved in, ISS
- ATP5F1B: involved in, ISS

proton transmembrane transport (biological process, GO:1902600)
- mt-atp6: involved in, ISS

regulation of transcription by RNA polymerase II (biological process, GO:0006357)
- mapk14b: involved in, ISS
- mapk14a: involved in, ISS

release of sequestered calcium ion into cytosol (biological process, GO:0051209)
- P22316: involved in, ISS

removal of superoxide radicals (biological process, GO:0019430)
- mb: involved in, ISS

response to light stimulus (biological process, GO:0009416)
- Galpha-t1-2: involved in, ISS (part of pinealocyte; part of pineal body)
- Galpha-t1-1: involved in, ISS (part of pinealocyte; part of pineal body)

transducin-mediated opsin signaling pathway (biological process, GO:0141190)
- rho: involved in, ISS

type B pancreatic cell proliferation (biological process, GO:0044342)
- bglap: involved in, ISS

unsaturated fatty acid biosynthetic process (biological process, GO:0006636)
- Q92038: involved in, ISS
- Fadsd6: involved in, IMP (has output all-cis-octadeca-6,9,12,15-tetraenoic acid; has input alpha-linolenic acid; has output gamma-linolenic acid; has input linoleic acid) PMID:15465674

11-cis retinal binding (molecular function, GO:0005502)
- rho: enables, ISS

AMP kinase activity (molecular function, GO:0004017)
- ak1: enables, ISS

ATP binding (molecular function, GO:0005524)
- GK: enables, ISS

ATP hydrolysis activity (molecular function, GO:0016887)
- actb: enables, ISS
- acta1 (Actin, alpha skeletal muscle): enables, ISS

D-glucose binding (molecular function, GO:0005536)
- GK: enables, ISS

DNA-binding transcription factor activity, RNA polymerase II-specific (molecular function, GO:0000981)
- myca (Transcriptional regulator Myc-1): enables, ISS
- mycb (Transcriptional regulator Myc-2): enables, ISS

G protein-coupled photoreceptor activity (molecular function, GO:0008020)
- rho: enables, ISS

GTPase activity (molecular function, GO:0003924)
- kras: enables, ISS
- rap1b (Ras-related protein Rap-1b): enables, ISS

MAP kinase activity (molecular function, GO:0004707)
- mapk14b: enables, IDA PMID:10880959; enables, ISS
- mapk14a: enables, IDA PMID:10880959; enables, ISS

NADH dehydrogenase (ubiquinone) activity (molecular function, GO:0008137)
- MT-ND4L: enables, ISS

acyl-CoA 6-desaturase activity (molecular function, GO:0016213)
- Fadsd6: enables, IMP (has output gamma-linolenic acid; has input linoleic acid) PMID:15465674

calcium ion binding (molecular function, GO:0005509)
- P09227 (Parvalbumin alpha): enables, IDA PMID:6438069

cytochrome-c oxidase activity (molecular function, GO:0004129)
- mt-co1: enables, ISS
- mt-co2: enables, ISS
- mt-co3: enables, ISS

dAMP kinase activity (molecular function, GO:0047506)
- ak1: enables, ISS

follicle-stimulating hormone receptor binding (molecular function, GO:0031762)
- cgbb: enables, ISS

glucokinase activity (molecular function, GO:0004340)
- GK: enables, ISS

hormone activity (molecular function, GO:0005179)
- bglap: enables, ISS

iron ion binding (molecular function, GO:0005506)
- Q92038: enables, ISS

long-chain fatty acid transmembrane transporter activity (molecular function, GO:0005324)
- ucp2: enables, ISS

lutropin-choriogonadotropic hormone receptor binding (molecular function, GO:0031775)
- cgbb: enables, ISS

nitrite reductase activity (molecular function, GO:0098809)
- mb: enables, ISS

nucleoside diphosphate kinase activity (molecular function, GO:0004550)
- ak1: enables, ISS

nucleoside monophosphate kinase activity (molecular function, GO:0050145)
- ak1: enables, ISS

oxidoreductase activity (molecular function, GO:0016491)
- Q92038: enables, ISS

oxygen carrier activity (molecular function, GO:0005344)
- mb: enables, ISS

peroxidase activity (molecular function, GO:0004601)
- mb: enables, ISS

protein heterodimerization activity (molecular function, GO:0046982)
- cgaa (Glycoprotein hormones alpha chain 1): enables, ISS
- cgbb: enables, ISS

protein serine kinase activity (molecular function, GO:0106310)
- mapk14b: enables, EXP PMID:10880959

protein serine/threonine kinase activity (molecular function, GO:0004674)
- mapk8b: enables, ISS
- mapk8a: enables, ISS

proton channel activity (molecular function, GO:0015252)
- mt-atp6: enables, ISS

proton-transporting ATP synthase activity, rotational mechanism (molecular function, GO:0046933)
- ATP5F1B: enables, ISS

stearoyl-CoA 9-desaturase activity (molecular function, GO:0004768)
- Q92038: enables, ISS

structural constituent of bone (molecular function, GO:0008147)
- bglap: enables, ISS

voltage-gated calcium channel activity (molecular function, GO:0005245)
- P22316: enables, ISS
